Disease: Telecanthus
Species: Homo sapiens
Database: Rat Genome Database disease ontology annotations
Identifier: DOID:9003591
Parent terms: is a Craniofacial Abnormalities
Child terms with annotated genes: Opitz GBBB syndrome (1); Microcornea, Myopic Chorioretinal Atrophy, and Telecanthus (1)
Evidence codes: IAGP association of genotype and phenotype

Genes annotated directly (46):
- ABCC9 (ATP binding cassette subfamily C member 9): IAGP from ClinVar PMID:22608503
- ACTB (actin beta): IAGP from ClinVar PMID:25741868
- AHDC1 (AT-hook DNA binding motif containing 1): IAGP from ClinVar PMID:25741868
- ALMS1 (ALMS1 centrosome and basal body associated protein): IAGP from ClinVar PMID:17594715
- ASXL2 (ASXL transcriptional regulator 2): IAGP from ClinVar PMID:27693232
- BPTF (bromodomain PHD finger transcription factor): IAGP from ClinVar PMID:25741868; IAGP from ClinVar PMID:28942966
- CDK13 (cyclin dependent kinase 13): IAGP from ClinVar PMID:25741868
- CHD4 (chromodomain helicase DNA binding protein 4): IAGP from ClinVar PMID:25741868
- COL11A1 (collagen type XI alpha 1 chain): IAGP from ClinVar PMID:25741868
- COL3A1 (collagen type III alpha 1 chain): IAGP from ClinVar PMID:25741868
- COL5A2 (collagen type V alpha 2 chain): IAGP from ClinVar PMID:25741868
- CSNK2A1 (casein kinase 2 alpha 1): IAGP from ClinVar PMID:27048600
- DYNC1H1 (dynein cytoplasmic 1 heavy chain 1): IAGP from ClinVar PMID:25741868
- DYNC2I1 (dynein 2 intermediate chain 1): IAGP from ClinVar PMID:25741868
- ECHS1 (enoyl-CoA hydratase, short chain 1): IAGP from ClinVar PMID:25741868
- EFEMP1 (EGF-like fibulin extracellular matrix protein 1): IAGP from ClinVar PMID:28492532
- EP300 (EP300 lysine acetyltransferase): IAGP from ClinVar PMID:25741868
- FGFR2 (fibroblast growth factor receptor 2): IAGP from ClinVar PMID:16418739
- FOXC1 (forkhead box C1): IAGP PMID:17653043
- FOXG1 (forkhead box G1): IAGP from ClinVar PMID:19564653; IAGP from ClinVar PMID:28492532
- FREM1 (FRAS1 related extracellular matrix 1): IAGP from ClinVar PMID:25741868
- FUCA1 (alpha-L-fucosidase 1): IAGP from ClinVar PMID:10094192
- GJB2 (gap junction protein beta 2): IAGP from ClinVar PMID:10508996
- HDAC2 (histone deacetylase 2): IAGP from ClinVar PMID:11302704
- KAT6B (lysine acetyltransferase 6B): IAGP from ClinVar PMID:25741868
- KDM3B (lysine demethylase 3B): IAGP from ClinVar PMID:25741868
- KMT2A (lysine methyltransferase 2A): IAGP from ClinVar PMID:25741868
- KMT2D (lysine methyltransferase 2D): IAGP from ClinVar PMID:28492532
- MACF1 (microtubule actin crosslinking factor 1): IAGP from ClinVar PMID:25741868
- MED12 (mediator complex subunit 12): IAGP from ClinVar PMID:25741868
- MYCBP2 (MYC binding protein 2): IAGP from ClinVar PMID:25741868
- PAX3 (paired box 3): IAGP from ClinVar PMID:1347148
- PITX2 (paired like homeodomain 2): IAGP from ClinVar PMID:25741868
- POGZ (pogo transposable element derived with ZNF domain): IAGP from ClinVar PMID:25741868
- PPP2R5D (protein phosphatase 2 regulatory subunit B'delta): IAGP from ClinVar PMID:25741868
- PTCH1 (patched 1): IAGP from ClinVar PMID:25637381
- PTPN11 (protein tyrosine phosphatase non-receptor type 11): IAGP from ClinVar PMID:11704759
- RAF1 (Raf-1 proto-oncogene, serine/threonine kinase): IAGP from ClinVar PMID:17603483
- RNU6ATAC (RNA, U6atac small nuclear): IAGP from ClinVar PMID:25741868
- SCN2A (sodium voltage-gated channel alpha subunit 2): IAGP from ClinVar PMID:25741868
- SNAP25 (synaptosome associated protein 25): IAGP from ClinVar PMID:25741868
- TBX5 (T-box transcription factor 5): IAGP from ClinVar PMID:16183809
- TRAF7 (TNF receptor associated factor 7): IAGP from ClinVar PMID:25741868
- WAC (WW domain containing adaptor with coiled-coil): IAGP from ClinVar PMID:25741868
- ZBTB10 (zinc finger and BTB domain containing 10): IAGP from ClinVar PMID:25741868
- ZNF532 (zinc finger protein 532): IAGP from ClinVar PMID:25741868

Genes annotated directly: IAGP from ClinVar (6):
STAG2 KDM5C RAC1 NHS INTS1 JAG1

Further genes annotated to more specific terms (2):
ADAMTS18, MID1
